Thyroid Neoplasms
Rattus norvegicus, Rat Genome Database disease ontology annotations

Tumors or cancer of the THYROID GLAND.

Identifier: DOID:9004547
Synonyms: neoplasm of the thyroid gland; neoplasm of thyroid gland; thyroid gland neoplasm; thyroid neoplasm; THYROID TUMOR
Parent terms: is a thyroid gland disease; is a Head and Neck Neoplasms; is a Endocrine Gland Neoplasms
Child terms with annotated genes: thyroid cancer (8306); Thyroid Nodule (5)
Further genes annotated only to more specific terms: 8267
Evidence codes: IEP expression pattern; IMP mutant phenotype; ISO sequence orthology

Genes annotated directly (62):
- Il1b (interleukin 1 beta): ISO from CTD PMID:26037280
- Trim24 (tripartite motif-containing 24): ISO PMID:10439047
- Rapgef3 (Rap guanine nucleotide exchange factor 3): ISO PMID:25372777
- Hif1a (hypoxia inducible factor 1 subunit alpha): ISO from CTD PMID:19808899
- Braf (B-Raf proto-oncogene, serine/threonine kinase): ISO from CTD PMID:16940797 | treatment, ISO PMID:21355020
- Pdgfa (platelet derived growth factor subunit A): ISO from CTD PMID:26037280
- Ptges2 (prostaglandin E synthase 2): ISO from CTD PMID:22387750
- Rap1gap (Rap1 GTPase-activating protein): ISO PMID:17646383; ISO from CTD PMID:22614916
- Terc (telomerase RNA component): ISO PMID:14654933
- Abcb8 (ATP binding cassette subfamily B member 8): ISO from CTD PMID:35837087
- Ptgs2 (prostaglandin-endoperoxide synthase 2): ISO from CTD PMID:22387750
- Abcc10 (ATP binding cassette subfamily C member 10): ISO from CTD PMID:35837087
- Il12b (interleukin 12B): ISO PMID:10848872
- Mapk1 (mitogen activated protein kinase 1): ISO from CTD PMID:34323000
- Epo (erythropoietin): ISO from CTD PMID:16699298
- Pak1 (p21 (RAC1) activated kinase 1): ISO from CTD PMID:35066776
- Pten (phosphatase and tensin homolog): ISO PMID:10793080 | severity, ISO PMID:12203792
- Sod2 (superoxide dismutase 2): ISO PMID:15887859
- Ccl2 (C-C motif chemokine ligand 2): ISO from CTD PMID:26037280
- Cdkn1a (cyclin-dependent kinase inhibitor 1A): IEP PMID:23890812
- Mir497 (microRNA 497): ISO from CTD PMID:35066776
- Enpp2 (ectonucleotide pyrophosphatase/phosphodiesterase 2): ISO from CTD PMID:26037280
- Cxcl10 (C-X-C motif chemokine ligand 10): ISO from CTD PMID:26037280
- Tp53 (tumor protein p53): ISO from GAD PMID:15118671; ISO from CTD PMID:16940797
- Klf5 (KLF transcription factor 5): ISO from CTD PMID:32173973
- Tert (telomerase reverse transcriptase): ISO PMID:12915632; ISO PMID:14654933; ISO from CTD PMID:25383969
- Tpm3 (tropomyosin 3): ISO from CTD PMID:23811263
- Rxra (retinoid X receptor alpha): ISO from CTD PMID:23811263
- Il6 (interleukin 6): ISO from CTD PMID:26037280
- Tpr (translocated promoter region, nuclear basket protein): ISO from CTD PMID:23811263
- Prdm2 (PR/SET domain 2): ISO from CTD PMID:17103461
- Ncoa4 (nuclear receptor coactivator 4): ISO from CTD PMID:23811263
- Abcb6 (ATP binding cassette subfamily B member 6): ISO from CTD PMID:35837087
- Minpp1 (multiple inositol-polyphosphate phosphatase 1): ISO PMID:11297621
- Brd4 (bromodomain containing 4): ISO from CTD PMID:26707881
- Tnf (tumor necrosis factor): ISO from CTD PMID:26037280
- Hras (HRas proto-oncogene, GTPase): ISO from CTD PMID:3078959
- Golga5 (golgin A5): ISO PMID:9443391
- Pparg (peroxisome proliferator-activated receptor gamma): ISO from CTD PMID:15785241
- Lama2 (laminin subunit alpha 2): IEP PMID:10335943
- Ctnnb1 (catenin beta 1): ISO from CTD PMID:35066776
- Cp (ceruloplasmin): IEP PMID:19298605
- Kras (KRAS proto-oncogene, GTPase): ISO from CTD PMID:3078959
- Abca8 (ATP binding cassette subfamily A member 8): ISO from CTD PMID:35837087
- Ret (ret proto-oncogene): ISO from CTD PMID:16940797
- Habp2 (hyaluronan binding protein 2): IMP PMID:22715430
- Akt2 (AKT serine/threonine kinase 2): ISO PMID:21743498
- Hpgd (15-hydroxyprostaglandin dehydrogenase): ISO from CTD PMID:11352223
- Spp1 (secreted phosphoprotein 1): ISO PMID:15998773
- Zfr (zinc finger RNA binding protein): ISO from CTD PMID:34323000
- Tcf7l1 (transcription factor 7 like 1): ISO from CTD PMID:23811263
- Map2k3 (mitogen activated protein kinase kinase 3): ISO PMID:24233520
- Slc5a5 (solute carrier family 5 member 5): ISO from CTD PMID:16954431
- Msh6 (mutS homolog 6): ISO from CTD PMID:29616133
- Abca12 (ATP binding cassette subfamily A member 12): ISO from CTD PMID:35837087
- Tshr (thyroid stimulating hormone receptor): ISO from CTD PMID:8413627
- Epor (erythropoietin receptor): ISO from CTD PMID:16699298
- Csf2 (colony stimulating factor 2): ISO from CTD PMID:26037280
- Hnf1b (HNF1 homeobox B): ISO from CTD PMID:39887605
- Chi3l1 (chitinase 3 like 1): ISO PMID:11752453
- Cdk1 (cyclin-dependent kinase 1): IEP PMID:19298605
- Ccnd1 (cyclin D1): ISO from CTD PMID:23811263
